Disease: autosomal dominant nonsyndromic deafness 78
Species: Mus musculus
Database: Alliance of Genome Resources disease annotations
Description: An autosomal dominant nonsyndromic deafness characterized by congenital onset of profound bilateral sensorineural hearing loss affecting all frequencies that has material basis in heterozygous mutation in the carboxy-terminal domain of the SLC12A2 gene on chromosome 5q23.3.
Identifier: DOID:0112159
Synonyms: autosomal dominant deafness 78; DFNA78; HEARING LOSS, AUTOSOMAL DOMINANT 78
Parent terms: is a autosomal dominant nonsyndromic deafness
Evidence codes: IEA electronic annotation

Associated genes (1):
- Slc12a2 (solute carrier family 12, member 2): implicated via orthology, IEA based on SLC12A2 (Hsa)
